Organism: Caenorhabditis elegans
Source: Alliance of Genome Resources disease annotations
Evidence codes: IEA electronic annotation

Associated genes (1):
- adt-1 (A disintegrin and metalloproteinase with thrombospondin motifs adt-1;Peptidase M12B domain-containing protein): implicated via orthology, IEA based on ADAMTS17 (Hsa)

Disease: Weill-Marchesani syndrome 4
A Weill-Marchesani syndrome that has material basis in homozygous mutation in the ADAMTS17 gene on chromosome 15q26.
Identifier: DOID:0061276
Synonyms: ADAMTS17-RELATED CONDITION; ADAMTS17-RELATED DISORDER; WEILL-MARCHESANI 4 SYNDROME, RECESSIVE; Weill-Marchesani-like syndrome; WMS4; WMSL
Parent terms: is a Weill-Marchesani syndrome; is a autosomal recessive disease
